Organism: Homo sapiens
Source: Harmonizome dataset CTD Gene-Chemical Interactions
Set type: chemical
Association: gene-chemical associations by manual literature curation
Measurement: association by literature curation

Genes (239):
LSS, LPL, MMP9, RPS6KB1, MMP2, CYP1A2, PPARGC1A, IGFBP1, ODC1, PC, NPM1, TGFB1, MAPK8, TXN2, NCF1, CCND3, SKP2, TBXA2R, CYP2C8, FAH, EDN1, CDK4, RXRA, HACL1, NFKBIA,
NR1I3, SOD2, ALOX5, ACOX1, ALDH2, MT-ND1, UOX, CASP8, INSIG1, ACAD8, GSTT1, CFD, NR1I2, RPLP0, MAPK1, GSTP1, CASP7, ACADS, BAX, GSTM1, CCN2, MAP2K1, GPX1, ACOT1, TNF,
LIF, AGT, CPT2, VDAC1, CCL2, HMGCS2, GCKR, SREBF2, AKT1, ACAT2, AMDHD1, CFLAR, ACADL, ABCC2, FADS2, CYP2D6, SLC5A1, HIF1A, AR, SULT1A1, UQCRC1, TP53, PPARG, CDK2, ECH1,
CCL11, GPX3, ACADM, HAL, CHDH, CLDN4, FN1, IDH1, CPS1, BCL2L1, CREBBP, SLC9A1, NCOA1, ATP5PF, VEGFA, GPD1, SLC2A1, BCL2, CD36, SEMA6B, ACO2, ACSL5, HADH, TNFRSF10B, EGR1,
TGFB2, GADD45A, RELA, FABP4, CYP2J2, PTGS2, MYC, MSN, HSPA5, ADIPOQ, FAS, KEAP1, RB1, CREB1, CYP2B6, TTPA, TPMT, MKI67, CYP2C19, LRPAP1, CASP3, E2F1, PDIA4, OAT, BIRC5,
IFNG, EPHX2, CYP3A5, ABCB11, SLC2A4, HAGH, TIMM50, SLCO1B1, SCLY, GLUL, SMAD2, AKR1D1, CYP19A1, ICAM1, TRIM17, CDKN1B, BCL2L2, CYP1A1, NOS3, HSD3B2, MPO, EIF2S1, HMGCR, GSK3B, RARA,
ETHE1, OTC, NFKB1, LACTB2, SULT1A3, HIBCH, CASP9, ANXA3, BRD8, LDLR, CYP3A4, LONP1, FABP3, SP1, CDK1, CAPG, IL1B, THRA, DIO2, CLPP, NFE2L2, IL6, LEP, CCND1, PCNA,
GLO1, ECHDC2, CDH1, PKLR, NTAN1, CYP2C9, MAP3K5, HMGB1, CCNB1, IL5, PPARA, SLC2A5, ENO1, ZNF366, JUN, UGT1A1, CAT, CCND2, ADGRE5, ME1, CYCS, KLK3, PYGL, CCNE1, SARDH,
GSTA2, FOS, ATF3, ETFDH, CCNA2, INS, SOD1, CDKN2C, CTSB, ALDH7A1, MAPK3, HSPA9, GDF15, ACOT2, PRODH, ACSL1, PPCS, GOT1, SDHA, SERPINE1, CYP17A1, TNFSF10, DMGDH, PARP1, GCG,
ATP5F1B, HSDL2, TAF1, SMAD3, ERP29, CD14, MYB, SREBF1, NR2F2, INSIG2, HSPA8, ELK1, CDKN1A, ADIPOR1

Gene list: troglitazone
Link: http://ctdbase.org/detail.go?type=chem&acc=C057693
